Set: Mental retardation hypotonia skin hyperpigmentation
Species: Homo sapiens
Database: Enrichr library Rare Diseases AutoRIF ARCHS4 Predictions
Set type: genes associated with a disease
Resource: https://amp.pharm.mssm.edu/geneshot/

Genes (200):
MCM3AP, ZDHHC5, PBX2, NACC1, SF1, CDC42BPB, CSNK1G2, TRAPPC10, INCENP, FAM168B, SBF1, HDLBP, SCRIB, RAB35, HDGF, AP2B1, CTDNEP1, LMNB2, DHX38, BAG6, PABPC4, PHRF1, FAM120A, TRIM28, RPS6KA4,
WNK1, TLN1, SH3BP5L, ZNF865, PRPF19, ARHGEF18, PPP1R9B, STRN, YWHAG, MINK1, TFE3, IPO7, XPO6, ATXN7L3, RANGAP1, SYMPK, ACIN1, BTBD2, TRRAP, ERF, YBX1, TMEM259, PPP3R1, GANAB, TRAF7,
SF3A2, CAMTA2, SENP3, CMTR1, NEURL4, UBR4, LARP1, MPRIP, RNF187, MYH9, PI4KA, SP1, EEF2, GCN1, UBE3C, U2AF2, CENPB, NFE2L1, UBE2M, EIF3B, CIC, MAZ, UBQLN1, POM121, ZC3H7B,
KDM5C, SEPTIN9, UBTF, CARM1, KPNB1, PLEKHM2, SEC16A, PURB, TMEM63B, PTPA, FBXL19, TAOK2, MTA1, ATP2A2, USF2, MAPKAPK2, EIF4G1, NELFB, PNPLA6, SEC61A1, DVL1, CAPNS1, PICALM, TAF15, VARS1,
HNRNPUL2, DHX37, TATDN2, REXO1, LMNB1, RNF40, LONP1, APH1A, ANAPC2, FLII, SZRD1, AP3D1, ZNF777, GLYR1, PRKCSH, PPP1R12C, UBQLN4, PKM, HNRNPL, CLUH, PKN1, HNRNPUL1, ARHGEF11, KDM3B, HUWE1,
FOXO4, CHMP4B, ZDHHC7, NOP9, DCAF15, DLST, CNOT3, GSK3A, MFN2, MOGS, KLF16, STRN4, ISY1-RAB43, INPPL1, CPSF7, ANKRD52, PRPF8, GNB2, PRRC2B, IRAK1, SLC4A2, ILRUN, XAB2, FBRS, SUPT6H,
HIRA, ZNF768, RAD23B, ZNF592, SMG5, ARHGAP35, EHBP1L1, LRRC59, OGFR, GTF3C1, WDTC1, SRRM2, KLC2, PTBP1, ATXN2L, KHSRP, GATAD2A, PTPN23, DNAJC5, SCAF1, ARHGEF2, SKI, PRRC2A, SART1, HTT,
DNM2, UPF1, WDR82, PRR12, POLR2A, LSM14B, BLTP2, DYNLL2, SNRNP70, USP19, KIF1C, INTS1, PPP6R1, TRIP12, DAZAP1, CCAR2, HNRNPUL2-BSCL2, TCF20, SREBF2, PRKACA, GNB1, TNPO2, NACC2, MLLT1, AKT1
